Cardiomyopathy, Dilated
Homo sapiens, Harmonizome dataset HuGE Navigator Gene-Phenotype Associations

Set type: phenotype
Association: gene-phenotype associations by automated GWAS curation
Measurement: genetic association by text-mining

Genes (121):
- NFKBIL1 (NFKB inhibitor like 1)
- F5 (coagulation factor V)
- DMPK (DM1 protein kinase)
- SGCB (sarcoglycan beta)
- ADRA2C (adrenoceptor alpha 2C)
- IFNG (interferon gamma)
- HCG22 (HLA complex group 22)
- EDNRB (endothelin receptor type B)
- TGFB1 (transforming growth factor beta 1)
- HSPB6 (heat shock protein family B (small) member 6)
- MIR196A2 (microRNA 196a-2)
- TTN (titin)
- HSPB7 (heat shock protein family B (small) member 7)
- IL23R (interleukin 23 receptor)
- TCAP (titin-cap)
- TNNC1 (troponin C1, slow skeletal and cardiac type)
- RBM20 (RNA binding motif protein 20)
- LMNA (lamin A/C)
- MYL2 (myosin light chain 2)
- MYH7 (myosin heavy chain 7)
- TAFAZZIN (tafazzin, phospholipid-lysophospholipid transacylase)
- MYBPC3 (myosin binding protein C3)
- LTA (lymphotoxin alpha)
- ACTC1 (actin alpha cardiac muscle 1)
- HLA-DQA1 (major histocompatibility complex, class II, DQ alpha 1)
- LDB3 (LIM domain binding 3)
- DSC2 (desmocollin 2)
- BAG3 (BAG cochaperone 3)
- STAT4 (signal transducer and activator of transcription 4)
- MMP3 (matrix metallopeptidase 3)
- VCL (vinculin)
- PAFAH1B1 (platelet activating factor acetylhydrolase 1b regulatory subunit 1)
- IL17A (interleukin 17A)
- TLR3 (toll like receptor 3)
- IL10 (interleukin 10)
- ADRA1D (adrenoceptor alpha 1D)
- F2 (coagulation factor II, thrombin)
- SOD2 (superoxide dismutase 2)
- HLA-DRB1 (major histocompatibility complex, class II, DR beta 1)
- HLA-DQB1 (major histocompatibility complex, class II, DQ beta 1)
- TPM1 (tropomyosin 1)
- KCNJ11 (potassium inwardly rectifying channel subfamily J member 11)
- STAT5B (signal transducer and activator of transcription 5B)
- ADRB3 (adrenoceptor beta 3)
- IL6 (interleukin 6)
- CX3CR1 (C-X3-C motif chemokine receptor 1)
- MMP1 (matrix metallopeptidase 1)
- DMD (dystrophin)
- TNF (tumor necrosis factor)
- ADORA2A (adenosine A2a receptor)
- ADRB1 (adrenoceptor beta 1)
- TNNI3 (troponin I3, cardiac type)
- SGCD (sarcoglycan delta)
- ACTN2 (actinin alpha 2)
- NFKB1 (nuclear factor kappa B subunit 1)
- IL1RN (interleukin 1 receptor antagonist)
- EDN1 (endothelin 1)
- ADRB2 (adrenoceptor beta 2)
- GCLM (glutamate-cysteine ligase modifier subunit)
- AGT (angiotensinogen)
- MMP9 (matrix metallopeptidase 9)
- GPX1 (glutathione peroxidase 1)
- CSRP3 (cysteine and glycine rich protein 3)
- APLNR (apelin receptor)
- ANKRD1 (ankyrin repeat domain 1)
- EGFR (epidermal growth factor receptor)
- FKTN (fukutin)
- CYP2D6 (cytochrome P450 family 2 subfamily D member 6 (gene/pseudogene))
- CHRM2 (cholinergic receptor muscarinic 2)
- GATA4 (GATA binding protein 4)
- SLC6A2 (solute carrier family 6 member 2)
- DSG2 (desmoglein 2)
- IL1B (interleukin 1 beta)
- STAT3 (signal transducer and activator of transcription 3)
- RYR2 (ryanodine receptor 2)
- NOS3 (nitric oxide synthase 3)
- IL4 (interleukin 4)
- ACE (angiotensin I converting enzyme)
- RAF1 (Raf-1 proto-oncogene, serine/threonine kinase)
- PTPRC (protein tyrosine phosphatase receptor type C)
- DDX39B (DExD-box helicase 39B)
- ZBTB17 (zinc finger and BTB domain containing 17)
- MIR499A (microRNA 499a)
- ISL1 (ISL LIM homeobox 1)
- DES (desmin)
- CTF1 (cardiotrophin 1)
- MIR146A (microRNA 146a)
- HLA-G (major histocompatibility complex, class I, G)
- PLN (phospholamban)
- HRC (histidine rich calcium binding protein)
- IL2 (interleukin 2)
- HFE (homeostatic iron regulator)
- TLR4 (toll like receptor 4)
- LAMP2 (lysosome associated membrane protein 2)
- CCL2 (C-C motif chemokine ligand 2)
- APOE (apolipoprotein E)
- ADIPOQ (adiponectin, C1Q and collagen domain containing)
- FHOD3 (formin homology 2 domain containing 3)
- MICB (MHC class I polypeptide-related sequence B)
- PDLIM3 (PDZ and LIM domain 3)
- RTN4 (reticulon 4)
- EMD (emerin)
- PDCD1 (programmed cell death 1)
- TNNT2 (troponin T2, cardiac type)
- ABCC9 (ATP binding cassette subfamily C member 9)
- MYL3 (myosin light chain 3)
- FCGR2A (Fc gamma receptor IIa)
- EDNRA (endothelin receptor type A)
- APLN (apelin)
- MYH6 (myosin heavy chain 6)
- PSEN1 (presenilin 1)
- HLA-DPA1 (major histocompatibility complex, class II, DP alpha 1)
- CAVIN4 (caveolae associated protein 4)
- SCN5A (sodium voltage-gated channel alpha subunit 5)
- PRKAG2 (protein kinase AMP-activated non-catalytic subunit gamma 2)
- CXADR (CXADR cell adhesion molecule)
- CTLA4 (cytotoxic T-lymphocyte associated protein 4)
- CYP11B2 (cytochrome P450 family 11 subfamily B member 2)
- IL17F (interleukin 17F)
- ITGB1BP2 (integrin subunit beta 1 binding protein 2)
- HLA-DPB1 (major histocompatibility complex, class II, DP beta 1)
